MP_INCREASED_LENGTH_OF_ALLOGRAFT_SURVIVAL
Mus musculus, MSigDB 2026.2.Mm, Mammalian Phenotype Ontology

compared to controls, a greater length of time that transplanted tissue, in which the donor and recipient are genetically similar (same species) but not genetically identical, retains function and/or remains alive

Exact source: MP:0004751

Members (22):
Btla, Cacnb4, Ccl17, Ccr1, Ccr4, Ccr5, Cxcr3, Fgl2, Flt3l, Foxn1, Il13, Il2, Lrba, Map3k14, Mfsd6, Nos2, Prkdc, Sash3, Sucnr1, Tnfrsf13c, Tnfsf13b, Tnfsf14
